microRNA set: MAPK8IP1
Species: Homo sapiens
Database: miEAA, NPInter precursor

microRNAs (1):
- hsa-mir-191
